Gene set: CCDC85B
Species: Homo sapiens
Database: Harmonizome dataset Hub Proteins Protein-Protein Interactions
Description: coiled-coil domain containing 85B. Hepatitis delta virus (HDV) is a pathogenic human virus whose RNA genome and replication cycle resemble those of plant viroids. Delta-interacting protein A (DIPA), a cellular gene product, has been found to have homology to hepatitis delta virus antigen (HDAg). DIPA interacts with the viral antigen, HDAg, and can affect HDV replication in vitro. [provided by RefSeq, Jul 2008] (NCBI Entrez Gene Database, 11007)
Link: http://www.ncbi.nlm.nih.gov/gene/11007
Set type: hub protein
Association: protein-hub protein associations from aggregated protein-protein interaction data
Measurement: association by data aggregation

Genes (130):
- EXOC8 (exocyst complex component 8)
- IKZF5 (IKAROS family zinc finger 5)
- KANSL1 (KAT8 regulatory NSL complex subunit 1)
- KRT6A (keratin 6A)
- BEX2 (brain expressed X-linked 2)
- AKIRIN2 (akirin 2)
- NDUFA5 (NADH:ubiquinone oxidoreductase subunit A5)
- PSMA1 (proteasome 20S subunit alpha 1)
- DEUP1 (deuterosome assembly protein 1)
- ZNF764 (zinc finger protein 764)
- MEAF6 (MYST/Esa1 associated factor 6)
- KIAA0408 (KIAA0408)
- APEX2 (apurinic/apyrimidinic endodeoxyribonuclease 2)
- GPANK1 (G-patch domain and ankyrin repeats 1)
- TUBGCP4 (tubulin gamma complex component 4)
- DOK5 (docking protein 5)
- MBIP (MAP3K12 binding inhibitory protein 1)
- ZNF638 (zinc finger protein 638)
- CATSPERT (catsper channel auxiliary subunit tau)
- NEK6 (NIMA related kinase 6)
- CCDC185 (coiled-coil domain containing 185)
- LDOC1 (LDOC1 regulator of NFKB signaling)
- EXOC7 (exocyst complex component 7)
- AGGF1 (angiogenic factor with G-patch and FHA domains 1)
- MOB4 (MOB family member 4, phocein)
- FAM124B (family with sequence similarity 124 member B)
- NRIP1 (nuclear receptor interacting protein 1)
- DTNB (dystrobrevin beta)
- MCM10 (minichromosome maintenance 10 replication initiation factor)
- HMG20B (high mobility group 20B)
- TNNI1 (troponin I1, slow skeletal type)
- C19orf25 (chromosome 19 open reading frame 25)
- DUSP13B (dual specificity phosphatase 13B)
- RBM7 (RNA binding motif protein 7)
- ZFP36 (ZFP36 zinc finger CCCH-type)
- ZNF337 (zinc finger protein 337)
- SETD5 (SET domain containing 5)
- VPS72 (vacuolar protein sorting 72 homolog)
- SF3A3 (splicing factor 3a subunit 3)
- PSMC6 (proteasome 26S subunit, ATPase 6)
- FAM107A (family with sequence similarity 107 member A)
- NIF3L1 (NGG1 interacting factor 3 like 1)
- ZNF426 (zinc finger protein 426)
- EZH2 (enhancer of zeste 2 polycomb repressive complex 2 subunit)
- UTP6 (UTP6 small subunit processome component)
- CDKN1A (cyclin dependent kinase inhibitor 1A)
- CEP70 (centrosomal protein 70)
- ZNF250 (zinc finger protein 250)
- KRT17 (keratin 17)
- PSMF1 (proteasome inhibitor subunit 1)
- MCRS1 (microspherule protein 1)
- PIDD1 (p53-induced death domain protein 1)
- TASOR2 (transcription activation suppressor family member 2)
- BEX3 (brain expressed X-linked 3)
- SMARCD1 (SWI/SNF related BAF chromatin remodeling complex subunit D1)
- ATOSB (atos homolog B)
- ZBTB16 (zinc finger and BTB domain containing 16)
- ZNF821 (zinc finger protein 821)
- CCDC116 (coiled-coil domain containing 116)
- AQP1 (aquaporin 1 (Colton blood group))
- FXR2 (FMR1 autosomal homolog 2)
- SCNM1 (sodium channel modifier 1)
- PRC1 (protein regulator of cytokinesis 1)
- MOAP1 (modulator of apoptosis 1)
- EIF3H (eukaryotic translation initiation factor 3 subunit H)
- SPATA46 (spermatogenesis associated 46)
- GCC1 (GRIP and coiled-coil domain containing 1)
- COPS4 (COP9 signalosome subunit 4)
- SYT17 (synaptotagmin 17)
- TCHP (trichoplein keratin filament binding)
- RIBC2 (RIB43A domain with coiled-coils 2)
- PKN1 (protein kinase N1)
- PLEKHF2 (pleckstrin homology and FYVE domain containing 2)
- TSPYL4 (TSPY like 4)
- USP2 (ubiquitin specific peptidase 2)
- FAM27E3 (family with sequence similarity 27 member E3)
- PLOD3 (procollagen-lysine,2-oxoglutarate 5-dioxygenase 3)
- KRT20 (keratin 20)
- CFAP53 (cilia and flagella associated protein 53)
- TTC14 (tetratricopeptide repeat domain 14)
- CCDC33 (coiled-coil domain containing 33)
- THAP7 (THAP domain containing 7)
- LMO3 (LIM domain only 3)
- PBXIP1 (PBX homeobox interacting protein 1)
- PRPF3 (pre-mRNA processing factor 3)
- FBF1 (Fas binding factor 1)
- CCNK (cyclin K)
- RBM41 (RNA binding motif protein 41)
- NUP54 (nucleoporin 54)
- LNX1 (ligand of numb-protein X 1)
- ZNF417 (zinc finger protein 417)
- LZTS2 (leucine zipper tumor suppressor 2)
- ZNF205 (zinc finger protein 205)
- KRT18 (keratin 18)
- FASTKD5 (FASTK mitochondrial RNA regulator 5)
- ZBTB5 (zinc finger and BTB domain containing 5)
- ZC2HC1C (zinc finger C2HC-type containing 1C)
- CHCHD3 (coiled-coil-helix-coiled-coil-helix domain containing 3)
- SIX1 (SIX homeobox 1)
- DEPP1 (DEPP autophagy regulator 1)
- FNDC11 (fibronectin type III domain containing 11)
- AKAP17A (A-kinase anchoring protein 17A)
- ZFC3H1 (zinc finger C3H1-type containing)
- CHLSN (cholesin)
- UTP14A (UTP14A small subunit processome component)
- PSMC1 (proteasome 26S subunit, ATPase 1)
- RALYL (RALY RNA binding protein like)
- MOB1A (MOB kinase activator 1A)
- POLR2L (RNA polymerase II, I and III subunit L)
- GFI1B (growth factor independent 1B transcriptional repressor)
- TCEANC (transcription elongation factor A N-terminal and central domain containing)
- SYTL4 (synaptotagmin like 4)
- ENKD1 (enkurin domain containing 1)
- TEAD4 (TEA domain transcription factor 4)
- FCHSD2 (FCH and double SH3 domains 2)
- FAM13C (family with sequence similarity 13 member C)
- CCDC112 (coiled-coil domain containing 112)
- C8orf48 (chromosome 8 open reading frame 48)
- RNF8 (ring finger protein 8)
- CCDC120 (coiled-coil domain containing 120)
- HNRNPC (heterogeneous nuclear ribonucleoprotein C)
- FAM50B (family with sequence similarity 50 member B)
- ZNF165 (zinc finger protein 165)
- CWC25 (CWC25 spliceosome associated protein)
- TNNT1 (troponin T1, slow skeletal type)
- SLU7 (spliceosome associated SLU7)
- CARD9 (caspase recruitment domain family member 9)
- CDK18 (cyclin dependent kinase 18)
- C21orf91 (chromosome 21 open reading frame 91)
- EPS8 (EGFR pathway substrate 8, signaling adaptor)
